Organism: Homo sapiens
Source: Enrichr library Orphanet Augmented 2021
Set type: genes associated with a disease
Resource: http://www.orphadata.org/

Genes (101):
ADAP2, ADORA3, AIF1, ALOX5, AOAH, AQP9, ARAP2, BLNK, BTK, C1QA, C1QB, C1QC, CA2, CA3, CD14, CD1D, CD300A, CD300LF, CD86, CEBPA, CLEC12A, CLEC5A, CPVL, CSF1R, CXCR2P1,
CYBB, DHRS9, DSC2, ELOVL7, F13A1, FBP1, FCER1G, FCGR3A, FRMD4B, GATM, GCA, GGTA1P, GLT1D1, GLUL, HBA2, HBB, HCK, HK3, IFNGR1, IL1R2, IL1RN, IRF8, ITGAM, LILRB2, LMO2,
LY86, LYZ, MARCO, MNDA, MOB3B, MPEG1, MS4A14, MS4A4A, MS4A7, NAT8B, NCF4, NDRG2, NMNAT3, NPL, P2RY1, P2RY12, P2RY13, PADI2, PIK3AP1, PIP5K1B, PLA2G7, PLEK, PLXDC2, PPBP, PTAFR,
PTPN6, PVALB, RAMP3, RASGEF1B, RGS18, RNASE1, RNASE6, RUBCNL, S100A12, S100A8, S100A9, SERPINA1, SIGLEC7, SNX10, SPI1, SYK, TLR2, TMCC3, TMEM176A, TMEM176B, TREML1, TRIM10, TSPAN33, TYROBP, VSIG4,
XK

Gene list: Osteopetrosis with renal tubular acidosis ORPHA:2785
